GO term: NADH dehydrogenase complex assembly
Species: Arabidopsis thaliana
Database: Gene Ontology annotations
Description: The aggregation, arrangement and bonding together of a set of components to form an NADH dehydrogenase complex.
Identifier: GO:0010257
Parent terms: is a protein-containing complex assembly
Child terms with annotated genes: NADH dehydrogenase complex (plastoquinone) assembly (8); mitochondrial respiratory chain complex I assembly (19)
Aspect: biological process
Evidence codes: IBA biological aspect of ancestor

Genes annotated directly (1):
- AT4G18810 (NAD(P)-binding Rossmann-fold superfamily protein): involved in, IBA

Further genes annotated to more specific terms (27):
- AT1G72420 (NADH:ubiquinone oxidoreductase intermediate-associated protein 30)
- FRO1
- AT1G17350 (NADH:ubiquinone oxidoreductase intermediate-associated protein 30)
- NdhO (NAD(P)H:plastoquinone dehydrogenase complex subunit O)
- INDH (INDH1(iron-sulfur protein required for NADH dehydrogenase))
- AT1G22800 (S-adenosyl-L-methionine-dependent methyltransferases superfamily protein)
- NdhN (oxidoreductases, acting on NADH or NADPH, quinone or similar compound as acceptor)
- RUG3 (Regulator of chromosome condensation (RCC1) family protein)
- AT5G63000 (Mitochondrial import inner membrane translocase subunit Tim17/Tim22/Tim23 family protein)
- AT2G44525 (NADH dehydrogenase ubiquinone 1 alpha subcomplex assembly factor-like protein (DUF498/DUF598))
- AT5G52780 (transmembrane protein, putative (DUF3464))
- NdhL (inorganic carbon transport protein-like protein)
- AT4G21445 (receptor-interacting protein)
- EMB1793 (LYR family of Fe/S cluster biogenesis protein)
- AT1G62730 (Terpenoid synthases superfamily protein)
- AT4G01400 (oligomeric golgi complex subunit-like protein)
- AT3G16010 (Pentatricopeptide repeat (PPR-like) superfamily protein)
- AT3G60150 (NADH dehydrogenase ubiquinone 1 alpha subcomplex assembly factor-like protein (DUF498/DUF598))
- CRR42 (DUF3148 family protein)
- CRR41 (potassium/sodium hyperpolarization-activated cyclic nucleotide-gated channel protein)
- AT4G31010 (RNA-binding CRS1 / YhbY (CRM) domain-containing protein)
- AT2G47690 (NADH-ubiquinone oxidoreductase-like protein)
- AT1G66345 (Pentatricopeptide repeat (PPR) superfamily protein)
- AT3G28700 (NADH dehydrogenase ubiquinone complex I, assembly factor-like protein (DUF185))
- NdhM (subunit NDH-M of NAD(P)H:plastoquinone dehydrogenase complex)
- AT1G52620 (Pentatricopeptide repeat (PPR) superfamily protein)
- AT3G62790 (NADH-ubiquinone oxidoreductase-like protein)
